Organism: Caenorhabditis elegans
Source: WormEnrichr library Anatomic Associations WormBase 2018
Set type: genes associated with an anatomical structure

Genes (10):
- cdh-3 (Cadherin-3)
- cho-1 (High-affinity choline transporter 1)
- coq-8 (Atypical kinase coq-8, mitochondrial)
- dsh-1 (DiSHevelled related)
- lin-11 (Protein lin-11)
- pag-3 (Zinc finger protein GFI1 homolog pag-3)
- prkl-1 (LIM zinc-binding domain-containing protein)
- unc-17 (Vesicular acetylcholine transporter unc-17)
- vab-7 (Homeobox protein vab-7)
- vang-1 (Vang-like protein)

Gene list: VC2(WBbt:0004619)
